CXCR4 (C-X-C motif chemokine receptor 4)
Homo sapiens, LncTarD

Positively regulated targets (1):
- XIST (X inactive specific transcript): Colorectal cancer, transcriptional regulation, RhoA signaling pathway(+);epithelial to mesenchymal transition(+);cell invasion(+); PMID 30678736
